Organism: Candida albicans SC5314
Source: Gene Ontology annotations
Aspect: molecular function
Evidence codes: IBA biological aspect of ancestor; IGI genetic interaction; ISS sequence or structural similarity

Genes annotated directly (1):
- FCA1: enables, IGI with SGD:S000006266 PMID:9000374; IGI with SGD:S000006266 PMID:16088873; ISS PMID:9000374; IBA

GO term: cytosine deaminase activity
Catalysis of the reaction: cytosine + H2O = uracil + NH4+.
Identifier: GO:0004131
Parent terms: is a hydrolase activity, acting on carbon-nitrogen (but not peptide) bonds, in cyclic amidines; is a deaminase activity
